acetyltransferase activity
Canis lupus familiaris, Gene Ontology annotations

Catalysis of the transfer of an acetyl group to an acceptor molecule.

Identifier: GO:0016407
Synonyms: acetylase activity
Parent terms: is a acyltransferase activity, transferring groups other than amino-acyl groups
Child terms with annotated genes: N-acetyltransferase activity (48); O-acetyltransferase activity (5); S-acetyltransferase activity (3); C-acetyltransferase activity (7); platelet-activating factor acetyltransferase activity (3); tRNA uridine(34) acetyltransferase activity (1)
Aspect: molecular function
Evidence codes: IBA biological aspect of ancestor; IEA electronic annotation

Genes annotated directly (2):
- GTF2B (general transcription factor IIB): enables, IBA; IEA
- NAA15 (N-alpha-acetyltransferase 15, NatA auxiliary subunit): contributes to, IEA

Genes annotated directly: enables, IEA (34):
- A0A8I3NIK5
- A0A8I3QNW7
- AANAT (aralkylamine N-acetyltransferase)
- ASPNAT (aspartate N-acetyltransferase)
- ATAT1 (alpha tubulin acetyltransferase 1)
- CREBBP (CREB binding protein)
- DBT (dihydrolipoamide branched chain transacylase E2)
- DLAT (dihydrolipoamide S-acetyltransferase)
- ELP3 (elongator acetyltransferase complex subunit 3)
- EP300 (E1A binding protein p300)
- ESCO1 (establishment of sister chromatid cohesion N-acetyltransferase 1)
- ESCO2 (establishment of sister chromatid cohesion N-acetyltransferase 2)
- GNPNAT1 (glucosamine-phosphate N-acetyltransferase 1)
- KAT14 (lysine acetyltransferase 14)
- KAT2A (lysine acetyltransferase 2A)
- KAT2B (lysine acetyltransferase 2B)
- KAT6A (lysine acetyltransferase 6A)
- KAT8 (lysine acetyltransferase 8)
- MOGAT2 (monoacylglycerol O-acyltransferase 2)
- NAA11 (N-alpha-acetyltransferase 11, NatA catalytic subunit)
- NAA20 (N-alpha-acetyltransferase 20, NatB catalytic subunit)
- NAA30 (N-alpha-acetyltransferase 30, NatC catalytic subunit)
- NAA40 (N-alpha-acetyltransferase 40, NatD catalytic subunit)
- NAA50 (N-alpha-acetyltransferase 50, NatE catalytic subunit)
- NAA60 (N-alpha-acetyltransferase 60, NatF catalytic subunit)
- NAGS (N-acetylglutamate synthase)
- NAT10 (N-acetyltransferase 10)
- NAT14 (N-acetyltransferase 14 (putative))
- NAT8 (N-acetyltransferase 8 (putative))
- NATD1 (N-acetyltransferase domain containing 1)
- RENBP (renin binding protein)
- SAT1 (spermidine/spermine N1-acetyltransferase 1)
- SATL1 (spermidine/spermine N1-acetyl transferase like 1)
- SPHK1 (sphingosine kinase 1)

Further genes annotated to more specific terms (37):
GNPAT, GTF3C4, KAT5, ACAA2, ACAT2, CASD1, KAT6B, BRPF3, HADHB, SMARCE1, TAF10, PAFAH1B2, NCOA1, ACAA1, BLOC1S1, HAT1, CLOCK, MCM3AP, ING3, A0A8I3PPJ5, ATF2, BRPF1, LOC481043, GCAT, ACAT1,
PAFAH1B3, KAT7, LPCAT2, HGSNAT, CRAT, NAT9, CHAT, TAF1, FASN, A0A8I3PDT2, NCOA3, PDHX
